# Gastrointestinal Stromal Tumour

Organism: Homo sapiens
Source: PanelApp Australia gene panels (green: diagnostic grade; amber: borderline; red: low evidence)

This panel contains genes associated with gastrointestinal stromal tumour. Only ‘Green’ genes should be tested and analysed for clinical testing, as they have sufficient peer-reviewed published evidence of association with gastrointestinal stromal tumour and are clinically actionable for diagnostic and/or predictive genetic testing. Ensure testing includes copy number variant (CNV) analysis, as CNVs contribute to a clinically significant proportion of pathogenic variants associated with familial risk of cancer. This panel has been compared against the Genomics England PanelApp and aligned with any assessments by ClinGen. This panel has been developed under the guidance of experts in cancer genetics (Dr Helen Mar Fan and Dr Nicola Poplawski).

Genes on the panel (8):
- KIT (KIT proto-oncogene, receptor tyrosine kinase): green, (monoallelic; Gastrointestinal stromal tumor, MONDO:0011719; Gastrointestinal stromal tumor, familial, MIM#606764)
- NF1 (neurofibromin 1): green, (monoallelic; Gastrointestinal stromal tumor, MONDO:0011719; Neurofibromatosis type 1, MONDO:0018975)
- PDGFRA (platelet derived growth factor receptor alpha): green, (monoallelic; Gastrointestinal stromal tumor, MONDO:0011719; Gastrointestinal stromal tumor/GIST-plus syndrome, somatic or familial, MIM#175510)
- SDHA (succinate dehydrogenase complex flavoprotein subunit A): green, (monoallelic; Gastrointestinal stromal tumor, MONDO:0011719; Hereditary pheochromocytoma-paraganglioma, MONDO:0017366)
- SDHAF2 (succinate dehydrogenase complex assembly factor 2): green, (monoallelic; Gastrointestinal stromal tumor, MONDO:0011719; Hereditary pheochromocytoma-paraganglioma, MONDO:0017366)
- SDHB (succinate dehydrogenase complex iron sulfur subunit B): green, (monoallelic; Gastrointestinal stromal tumor, MONDO:0011719; Hereditary pheochromocytoma-paraganglioma, MONDO:0017366)
- SDHC (succinate dehydrogenase complex subunit C): green, (monoallelic; Gastrointestinal stromal tumor, MONDO:0011719; Hereditary pheochromocytoma-paraganglioma, MONDO:0017366)
- SDHD (succinate dehydrogenase complex subunit D): green, (monoallelic; Gastrointestinal stromal tumor, MONDO:0011719; Hereditary pheochromocytoma-paraganglioma, MONDO:0017366)

Parent terms: is a Cancer Predisposition
